Gene set: absent podocyte slit diaphragm
Species: Mus musculus (genes given as human orthologs)
Database: Harmonizome dataset MPO Gene-Phenotype Associations
Description: absence of the thin membrane that covers the podocyte filtration slit which allows small molecules such as water, glucose, and ionic salts to pass through while retaining larger macromolecules in the bloodstream (Mammalian Phenotype Ontology, MP_0008061)
Link: http://www.informatics.jax.org/searches/Phat.cgi?id=MP:0008061
Set type: phenotype
Association: gene-phenotype associations from phenotyping studies of knockout mice
Measurement: association by various assays depending on phenotype

Genes (7):
PODXL HPRT1 CD151 NPHS1 LMX1B NPHS2 FOXC2
